NEK3 (NIMA related kinase 3)
Homo sapiens, KEA3, The Kinase Library library

Content: substrates predicted from peptide-array kinase motifs

Predicted substrates (826):
AAK1, ABCB1, ABI1, ABI2, ABL2, ABLIM1, ABLIM2, ACAP1, ACIN1, ACSS2, ACTA1, ACTA2, ACTB, ACTC1, ACTG1, ACTG2, ADAR, ADCY2, ADCY5, ADRA1A, ADRA1D, AFDN, AGMO, AHNAK, AIP,
AK2, AK3, AKAP13, AKAP5, AKAP8, AKT1, AKT2, AKT3, AKTIP, ALYREF, AMOT, AMOTL2, AMPD1, ANAPC1, ANKHD1, ANKRD33B, ANO6, APLP2, AQP5, ARAP3, ARCN1, ARF1, ARF3, ARF4, ARFGAP1,
ARFGEF3, ARHGAP19, ARHGAP35, ARHGAP45, ARHGAP9, ARHGDIB, ARHGEF10, ARHGEF11, ARHGEF2, ARHGEF3, ARMC1, ARPC4, ARPC4-TTLL3, ARPP21, ARVCF, ASPSCR1, ASRGL1, ATAD2B, ATF2, ATG16L2, ATG2B, ATG4B, ATM, ATN1, ATP5F1A,
ATP8B1, ATXN2L, BACE1, BAG6, BAIAP2L1, BANK1, BCAR3, BCL11B, BCLAF1, BDKRB2, BDP1, BICD2, BIK, BIN2, BLTP3A, BLVRA, BMP2K, BORCS6, BORCS7, BRAF, BRCA2, BRIX1, BRWD3, BTG1, C2CD3,
CA3, CABLES1, CACNA2D4, CACTIN, CACYBP, CADPS2, CAMK2A, CAMK2B, CAMK2D, CAMK4, CAMKK1, CAMSAP2, CAPN1, CAPN13, CAPZB, CARHSP1, CASKIN2, CASP7, CASR, CASS4, CAV1, CAVIN3, CBL, CBX4, CCDC8,
CCDC85C, CCDC88A, CCKBR, CCPG1, CCT3, CCT6A, CCT8, CD28, CD5, CD6, CDC14A, CDC42BPA, CDC42EP1, CDC5L, CDCA3, CDCA8, CDK12, CDK16, CDK17, CDK7, CDKN2A, CDR2L, CEACAM1, CENPT, CEP135,
CEP72, CEP95, CGN, CHEK2, CIC, CISD2, CLASP1, CLASP2, CLCN7, CLDN18, CLK2, CNN1, CNTROB, COBLL1, COL6A5, COQ7, CORO1A, CPSF7, CREB1, CREBBP, CSNK1D, CTDSPL2, CTNND1, CTTN, CTTNBP2NL,
CYBA, CYFIP1, CYP2E1, CYTH2, CYTH3, DAB2IP, DAPK3, DAPP1, DCBLD1, DCBLD2, DDHD1, DDX1, DDX10, DDX17, DDX21, DDX5, DENND1C, DENND4C, DES, DGKD, DGKG, DHRS11, DIP2A, DIP2B, DIP2C,
DLC1, DLG1, DLG4, DMWD, DNMBP, DNPH1, DOCK10, DOCK5, DOCK7, DOK3, DRD2, DSCAM, DSP, DTNA, DUOX1, DUT, DVL3, E2F1, E2F7, ECE1, ECT2, EDC3, EEF1A1, EEF1A2, EEF1G,
EFNB3, EGFR, EHMT2, EIF2AK2, EIF4B, EIF4EBP1, EIF4EBP2, EIF4EBP3, EIF4ENIF1, EIF4G1, EIF4G2, EIF4H, ELFN1, EP400, EPB41L4B, EPRS1, EPS15L1, EPS8L1, EPS8L2, ERBB2, ERBB4, ERC1, ERRFI1, ESR1, ESR2,
EVA1B, EXOC3L4, EXPH5, EZHIP, FAM117B, FANCA, FAT1, FBXO30, FBXO38, FBXW7, FCGR2A, FERMT3, FGA, FGG, FHOD1, FLNA, FLNC, FLOT1, FMN2, FMNL2, FNBP1, FNDC3B, FOSL2, FOXC2, FOXG1,
FOXK1, FOXK2, FOXO1, FOXO3, FRK, FRMD4B, FRYL, FSCN1, FUS, FXYD1, GANAB, GAPDH, GATAD2A, GCLM, GDI2, GEMIN5, GIPC1, GIPC3, GIT2, GLO1, GOLGA4, GPATCH8, GPRIN1, GRIN1, GSDME,
GSK3A, H2AX, HABP4, HASPIN, HCN1, HDAC4, HDAC7, HELZ, HIRIP3, HNRNPA0, HNRNPA1, HNRNPA1L2, HNRNPA2B1, HNRNPA3, HNRNPH3, HNRNPLL, HNRNPM, HNRNPUL1, HRH1, HSPA5, HSPB1, HSPB8, HUWE1, HYCC1, IDH2,
IFI16, IGF2BP3, IL2RA, ILDR1, ILF3, ILK, INCENP, INPPL1, INSIG1, IQSEC2, IRAK1, IRS2, IRS4, IRX4, ITGB3, ITGB4, ITGB7, ITSN2, JARID2, JPH1, JUP, KAT8, KCNA5, KCNAB2, KCNH2,
KCNK3, KCNQ2, KCNQ3, KCNQ4, KCTD10, KDF1, KIAA0930, KIAA1217, KIAA1671, KIF4A, KLF2, KLF4, KLF5, KMT2B, KRIT1, KRT18, KRT6A, KRT6C, KRT8, LARP4B, LATS1, LATS2, LBR, LDB1, LHX3,
LIMCH1, LIMD1, LIMK2, LIMS1, LIX1L, LLGL1, LLGL2, LMNA, LMNB1, LMNB2, LNPEP, LPAR1, LRFN1, LRFN4, LRP2, LRRFIP1, LTV1, LY75, LYST, MACF1, MAFG, MAGED2, MAGI3, MAP1B, MAP3K11,
MAP3K2, MAP3K20, MAP3K3, MAP3K5, MAP3K7, MAP3K9, MAP7, MARCHF7, MARK2, MARK3, MAST2, MAST4, MASTL, MAZ, MBTD1, MCRIP1, MDC1, MECP2, MEX3A, MIA2, MICALL2, MINK1, MKNK2, MOB1A, MOB1B,
MPHOSPH6, MPP2, MRE11, MSH6, MTMR1, MTMR10, MTSS1, MUC1, MVP, MYBPC2, MYBPH, MYCT1, MYH1, MYH13, MYH2, MYH3, MYH4, MYH6, MYH7, MYH8, MYH9, MYO10, MYO18A, MYO1E, MYO1F,
MYO3A, MYO6, MYO9B, MYPN, NAB2, NADK, NAGK, NANOG, NAV2, NCOR2, NDRG2, NEDD4L, NEO1, NF1, NF2, NFATC1, NFATC3, NFIC, NFIX, NHERF1, NHSL1, NHSL3, NLGN4X, NME2, NOP16,
NOP2, NOP56, NOSIP, NOX5, NOXO1, NPR1, NR1H4, NR1I3, NR2F6, NSD1, NTHL1, NUAK2, NUMA1, NUMB, NUP153, NUP93, OBI1, OGFR, OSBP, OSBPL3, PACSIN2, PAG1, PAK3, PAK6, PARK7,
PARVA, PARVB, PASK, PCBP1, PCDH7, PCDHB5, PCGF2, PDCD10, PDCD6, PDE3A, PDK1, PDLIM3, PDLIM5, PDXDC1, PDZK1IP1, PFKFB2, PFKP, PGAM1, PGAM2, PHF12, PHIP, PHKG2, PHLDB2, PHLPP1, PHRF1,
PIK3R1, PIMREG, PINK1, PIP4K2A, PIP5K1C, PITPNM1, PKN1, PKP1, PKP2, PKP3, PKP4, PLA2G4A, PLCE1, PLCG2, PLCH2, PLD1, PLEC, PLEK, PLEK2, PLEKHA2, PLEKHA3, PLEKHA5, PLK4, PLP1, PLPP2,
PLXNB1, PNCK, PNP, POLDIP2, POLE, PPARGC1A, PPFIBP2, PPHLN1, PPM1H, PPP1R11, PPP1R12C, PPP1R3E, PPP1R3G, PPP2R5A, PPP2R5C, PPP2R5D, PRAG1, PRC1, PRDM13, PRKAA1, PRKAA2, PRKACA, PRKACB, PRKACG, PRKCA,
PRKCG, PRKD1, PRKD2, PRKD3, PRKG1, PRPF31, PRR14, PRRC2B, PRRC2C, PSMD1, PTGDR2, PTGER4, PTPN13, PTPN23, PTPN3, PTPRA, PTTG1, PUM1, RAB23, RAB3GAP1, RAB44, RACK1, RAD9A, RAF1, RALGAPA2,
RALGAPB, RALGPS2, RALY, RAMAC, RANBP2, RANGAP1, RAP1GAP2, RAPGEF1, RAPH1, RASA1, RASSF1, RBBP4, RBBP7, RBL2, RBM15, RBM15B, RBMX, RBMXL1, RCC2, RELL1, RET, RFX7, RGPD3, RGPD8, RHBDF1,
RHBDF2, RHEB, RHOBTB3, RICTOR, RIN1, RING1, RMDN2, RNF10, RNF123, RNF181, RPA1, RPA2, RPL18, RPL4, RPS11, RPS2, RPS28, RPS6KB1, RRAS, RSRC2, S1PR1, SACK1H, SAMD1, SAMD14, SASH1,
SATB1, SBF1, SBF2, SCAF1, SCAF4, SCAMP4, SCN1A, SCRIB, SCYL2, SEC23A, SELP, SEMA6B, SENP3, SERBP1, SERPINB5, SF3B1, SGCA, SH2B1, SH2D4B, SH3RF2, SHANK3, SHB, SHC1, SHROOM3, SIK3,
SIN3B, SLC12A1, SLC12A2, SLC12A3, SLC12A7, SLC20A2, SLC35B2, SLC35F6, SLC44A2, SLC45A4, SLC49A4, SLC5A6, SLC9A1, SLIRP, SLK, SLX9, SMCR8, SNRK, SNRPA1, SNTA1, SNTB2, SNX9, SOCS6, SON, SORBS3,
SPEN, SPRY2, SPTBN2, SRGAP3, SRP68, SRRM2, SRXN1, SSH2, STARD13, STARD8, STAT1, STK11, STK26, STK3, STK38, STK38L, STK39, STK4, STON2, STT3B, SUGP2, SUN1, SUPT5H, SYK, SYNM,
SYNRG, TAF15, TAF2, TAGLN2, TAGLN3, TAMALIN, TANC1, TAOK1, TAOK2, TARDBP, TBC1D10C, TBC1D4, TBC1D5, TCF12, TCF20, TELO2, TERF1, TERF2IP, TGFBR1, TICRR, TJP1, TJP2, TJP3, TKT, TMEM169,
TMEM237, TMEM74, TNFRSF4, TNIK, TNRC6B, TNS1, TOR1AIP1, TP53, TP53BP1, TP53RK, TPD52L2, TRAF7, TRAT1, TREML1, TRIM28, TRIP6, TRPC3, TRPM4, TRPM8, TRPV4, TTF1, TTN, TUBA1A, TUBA1B, TUBA1C,
TUBA3C, TUBA3D, TUBA3E, TUBB1, TUFM, TUT7, TVP23B, TXLNA, TYMP, UBAP1, UBE2O, UBXN1, UFL1, UGP2, ULK1, UNC45A, UNC5CL, USP24, USP35, USP43, USP54, USP6NL, UTP15, UTP25, VAC14,
VCP, VDAC1, VDAC2, VDAC3, VDR, VHL, VIL1, VIM, VTN, WDR13, WDR24, WDR47, WIPF1, WTAP, XIRP2, YBX2, ZC3H10, ZC3H13, ZC3HAV1, ZDHHC18, ZFYVE28, ZKSCAN1, ZNF407, ZNF638, ZNF687,
ZZEF1
